# regulation of cardiac muscle contraction by calcium ion signaling

Organism: Danio rerio
Source: ZFIN single-gene phenotypes, by affected structure or process
Aspect: biological process

Any process that modulates the frequency, rate or extent of cardiac muscle contraction by changing the calcium ion signals that trigger contraction.

Genes whose perturbation gives this phenotype (5):
- bin1b (bridging integrator 1b): (disrupted) s878Tg + MO1-bin1b ZDB-PUB-111206-4
- desma (desmin a): (process quality) desma<sa5/sa5>; hu6531Tg; zf350Tg ZDB-PUB-170214-172; (process quality) desma<ct122aRGt/ct122aRGt>; hu6531Tg; zf350Tg ZDB-PUB-170214-172
- pkd2 (polycystic kidney disease 2): (decreased process quality) pkd2<hi4166Tg/hi4166Tg> ZDB-PUB-130218-3
- plekha7a (pleckstrin homology domain containing A7a): (disrupted) AB + MO1-plekha7a ZDB-PUB-110609-40
- tnnt2a (troponin T type 2a (cardiac)): (disrupted) WT + MO3-tnnt2a ZDB-PUB-110124-3; (disrupted) WT + MO1-tnnt2a ZDB-PUB-110124-3

Identifier: GO:0010882
Synonyms: regulation of cardiac muscle contraction by calcium ion signalling
Parent terms: is a calcium-mediated signaling; is a regulation of cardiac muscle contraction
